Organism: Homo sapiens
Source: Alliance of Genome Resources disease annotations
Evidence codes: IAGP association of genotype and phenotype; IEA electronic annotation

Associated genes (1):
- ABCC8 (ATP binding cassette subfamily C member 8): implicated, IAGP | implicated via orthology, IEA based on Abcc8 (Mmu)

Disease: familial hyperinsulinemic hypoglycemia 1
A hyperinsulinemic hypoglycemia characterized by autosomal recessive inheritance of hyperinsulinemic hypoglycemia that is resistant to diazoxide treatment that has material basis in mutation in the ABCC8 gene on chromosome 11p15.
Identifier: DOID:0070219
Synonyms: CONGENITAL ISOLATED HYPERINSULINISM; HHF1; HYPERINSULINEMIC HYPOGLYCEMIA DUE TO FOCAL ADENOMATOUS HYPERPLASIA; HYPERINSULINISM, CONGENITAL; HYPERINSULINISM, FAMILIAL, WITH PANCREATIC NESIDIOBLASTOSIS
Parent terms: is a autosomal dominant disease; is a autosomal recessive disease; is a hyperinsulinemic hypoglycemia
